GO term: chorionic trophoblast cell differentiation
Species: Sus scrofa
Database: Gene Ontology annotations
Description: The process in which relatively unspecialized cells of the ectoplacental cone acquire specialized structural and/or functional features that characterize chorionic trophoblasts. These cells will migrate towards the spongiotrophoblast layer and give rise to syncytiotrophoblasts of the labyrinthine layer.
Identifier: GO:0060718
Parent terms: is a cell differentiation; part of chorion development
Child terms with annotated genes: chorionic trophoblast cell development (1)
Aspect: biological process
Evidence codes: IEA electronic annotation

Genes annotated directly (2):
- E2F7 (E2F transcription factor 7): involved in, IEA
- E2F8 (E2F transcription factor 8): involved in, IEA

Further genes annotated to more specific terms (1):
ASCL2
